Set: hsa-miR-3675-5p
Species: Homo sapiens
Database: Harmonizome dataset TargetScan Predicted Nonconserved microRNA Targets
Link: http://www.targetscan.org/cgi-bin/targetscan/vert_70/targetscan.cgi?mirg=hsa-miR-3675-5p
Set type: microRNA
Association: target gene-microRNA associations predicted using nonconserved miRNA seed sequences
Measurement: association by computational motif search

Genes (334):
KNTC1, VSIG10, SYNPO2L, MS4A6A, BBS4, RAP1B, GIMAP4, TRRAP, EXPH5, SNAPC2, ERCC6L2, CDK2, CELSR2, HMGCS2, UNC93A, ALG13, IL1RN, JADE3, SLC17A8, AQP4, DIS3, GPR137B, STRIP2, TREX1, SMAP2,
FGFR2, ARHGAP6, WIPF1, P2RX7, FKBP11, HTR4, GALNT6, PHOSPHO2-KLHL23, C17orf75, TESK2, KLHL23, SLC43A1, LGI3, SGTB, DTWD2, MTRNR2L1, PGR, MYNN, UPRT, TRH, ALKBH4, E2F4, RCCD1, NEUROD4, TSSK1B,
POLR1A, TRIM48, DFFA, FBXO36, CMBL, ZSCAN2, CD300A, KIF1B, RAB11FIP4, SIGLEC14, ABLIM1, NPLOC4, PHLPP2, SLC22A8, OPN4, BAP1, NFATC4, METAP1, CCL16, UCN2, LIMK1, RTL9, SSH3, NOS1, FGF13,
MYO1C, ABHD4, ZFP64, SMDT1, NUDCD3, MUC17, RDH16, IFI44L, PTPRO, IFIT5, SEC61A1, TRHDE, SLC22A13, SIN3B, RTL10, DLD, PRDM4, NDEL1, PCLO, EPB41L5, KNOP1, ASXL3, ASCL2, WBP2NL, SRPK1,
EIF2S3, PSTPIP2, ABR, TYW3, GMNC, EPHA4, EARS2, PSD, DNAJB12, SWAP70, UBALD2, CRNN, RFX7, KIF21B, KLHL4, MARCHF1, E2F1, H2AJ, SAP130, GPD1L, PYGO2, PCMTD1, DMAC2, GNAO1, PRDM13,
APOBEC3D, TIMM8A, CPS1, APOBEC3C, RNF144B, ADI1, GUCY1A1, AP1G1, NR2C1, SYNGR1, MYO1D, DENND5B, GUF1, TCF3, LGALSL, EHD3, LMX1A, FCHSD1, NUFIP1, KRT12, GPAT3, AMFR, GPHRB, TRAPPC8, CCDC97,
RAP1GDS1, DDX10, CCDC102A, ZNF8, DNAL1, PIK3CD, HMCES, CS, SLC37A2, DPPA2, NAV2, RAB2A, PTPN6, DCAF5, SMG7, CACNG6, FEV, ARID1B, PDS5B, RBP2, CNGB1, ZCCHC3, KLHL29, SETD3, PIGS,
CYP19A1, CHST2, RNLS, PHLPP1, CANT1, RALGAPA1, FBXL5, PFKM, ONECUT2, CLDN18, STAG3L1, NWD1, R3HDM2, TBC1D20, CHCHD3, MRPS10, PRKCA, TSR1, ENY2, TMEM164, RRM2, SPEF1, HOXC13, EXTL1, SIGLEC8,
GGA1, IRF5, IGSF9B, GAPVD1, LY9, POGK, CYB5R5, CSAG1, ZNF749, TBC1D8, NLGN3, PLEK, TRAPPC6B, GATAD2B, ZNF792, FNDC9, RBM23, ZMYND11, SLC51B, UGT3A2, CZIB, RTL5, TACR2, SACK1A, SLC5A7,
OR9Q1, DCP1A, KLHL18, P2RX4, SF3A1, HCN3, HLA-DRA, MAPT, GALNT9, PNOC, NEDD1, ELMOD3, MLX, RPL22L1, CD96, CBFB, CYP27B1, KRT6C, PMEPA1, UQCC1, BAZ1B, LINC02860, FIS1, RNF169, KLHL12,
SDC2, LAMP3, CNTN3, ZNF558, ADCK1, SNRNP25, LMNB1, NSG1, ZNF398, PPIH, LPCAT4, POLL, GPR83, UBXN2B, TTC4, F11R, MYO16, EXOSC2, PCBP2, C14orf93, KIF3A, PET117, MREG, CSAG3, TMEM92,
C6orf89, SCRN1, RIC8B, MIER3, HIF3A, TNFSF10, GNAL, HSD17B13, CLIP3, C19orf44, OLFML2A, JARID2, ZNF324B, RNF11, TGIF2, NKIRAS2, VSIG4, TREH, PDE2A, NPTX1, TBC1D4, HSP90AB1, PAK1, ZFR2, TMEM125,
EPHA2, CTPS2, PDZD4, PIK3R3, RD3, ZNF629, COA3, TYSND1, GOLGB1, LCE3E, VPS9D1, LAT, TMEM236, POLR2F, TRIP12, AMER3, BMF, ZFAND3, ESPN, SIGLEC11, SARDH, DGKI, IGSF1, RTF2, RAX,
F5, RUNDC3A, MTHFR, PFDN1, CFTR, ARMC7, STYX, TMEM86A, ADA2
